Organism: Homo sapiens
Source: ChEA3 tissue library, osteoblast
Content: genes co-expressed with the factor in samples of this tissue

Co-expressed genes (300):
CHERP, PRRC2A, KHSRP, SNRNP200, PTBP1, WDR5, CCAR2, SRRT, PRPF8, ILF3, CNOT3, SH2B2, PARP1, CSNK1D, SMPD4, SAP130, NAT10, POLR2A, RAVER1, SF3A1, SCAF4, TNPO2, SLC19A1, SF3B2, SMARCA4,
MAML1, RNPS1, MEX3A, SETD1A, WBP11, TRIM28, MARK2, HNRNPUL1, NOLC1, PARP16, USP11, RP11-22B23.1, VANGL2, NCOA5, EDC4, NUP214, U2AF2, PRR22, NAA40, PANK4, CABLES2, COL2A1, NUP188, ACTB, RBM14,
TMEM164, RP5-862P8.2, HIC2, UBE2O, TOP1, DDX12P, SSRP1, LMNB2, RRP1B, POLDIP3, SF1, DNM2, DNAJC11, RELA, UBQLN4, HSP90AB1, MED24, RNF26, RASSF5, SLC5A6, TUT1, FOXP4, STRN4, ZC3H18, BRME1,
RCC2, CDK16, IGF2BP1, DCAF7, KPNA2, RP11-872D17.8, CSK, SALL2, SRP68, TAB1, CRKL, NUP62, POM121, REEP4, RFWD3, CLUH, DNAAF5, TOP2A, DNMT1, MGAT5B, ZNF629, GSK3A, ENTREP2, MEN1, SUPT16H,
TMEM201, PPP2R5D, GNAZ, CPSF7, UBAP2L, LYPD6, ZBTB39, LMNB1, TICRR, SRSF2, DDX23, ADAR, VSIG2, GRK2, TCF3, DDX51, PRCC, EDC3, C21orf58, MKS1, TAF6, RTN4RL2, SLC22A31, MDC1, OR2T8,
SLC4A11, FAF2, TUBB, DHX33, EXOSC10, CKAP5, UBA1, ELAVL1, RBM10, FAM171A2, RBBP4, HNRNPL, ZNF598, POM121C, CAD, NOP2, NRARP, CBX2, DHX9, BRD2, SLC10A4, NUP205, CD2BP2, SAFB, MCIDAS,
DLL1, BAHD1, ADM5, GTF3C1, SMARCD1, GTPBP1, FXYD6, TATDN2, PRPF4, GPRIN1, CSTF2T, DHX38, PRR18, TAF5, NDOR1, RTN4R, PTGDR2, ATXN7L3, MAPKAPK2, CCNF, PRDM13, C1orf226, CEP85, SYMPK, NELFB,
GNAS, WDR45B, CACNG6, HNRNPD, MED22, RNF40, GEMIN4, UNK, POLE, CSTF2, TMEM177, FRS3, TIMELESS, XPO7, HMGXB4, ZCCHC3, CKMT1B, RPRML, CABP7, ESPL1, UPF1, IPO9, KDM4D, DDN, NSD2,
HNRNPK, PRKACA, NPLOC4, KLHL25, ZNF777, MKI67, MEIOB, NEMP1, NCAPD2, ARL6IP1, ARHGDIA, FAM169A, SH3GL1, GMEB2, NMT1, TAF4, KRI1, SPATA2, TUBA1B, PYGO2, RANBP3, MARCKSL1, TACC3, PATZ1, CARM1,
NDRG4, MSLN, ANKS1A, SCAF1, PIP5K1A, HOXB9, HOXB4, NKX2-4, PITX3, KHDRBS1, AP2B1, DCAF1, LAD1, PBX4, NNAT, PFAS, ZMYM3, ZCCHC18, ADGRG6, FUS, IGFBPL1, EIF3B, ZDHHC18, INCENP, STIP1,
BRD3, PPP6R1, KPNB1, BRPF1, HPCAL4, ERLEC1P1, DBN1, ZNF653, SART3, YBX2, TMEM39B, CGN, RP5-860F19.8, TTLL4, DHX16, PPRC1, CKM, KCNJ4, UBE2I, ARAP3, TBC1D10B, CYP4F22, CHST10, MYF6, PSME3,
RPRD1B, ERCC3, TCAP, ZBED10P, GTSE1, TUBA1C, QRICH1, SMG5, CASP2, FOXD3, HNRNPA0, EIF4H, PRKCSH, GNAI2, SGTA, PPP5C, PRPF19, IQGAP3, EFTUD2, RAB35, SCML2, NCAPD3, MAMSTR, MYCL, FTSJ3

Transcription factor: PLAGL2 (PLAG1 like zinc finger 2)
